Factor: POLR2C (RNA polymerase II subunit C)
Organism: Homo sapiens
Source: ChIP-Atlas target genes
Method: ChIP-seq peaks within 1 kb of the transcription start site, averaged over public experiments; at most 1,000 genes are listed

Genes ranked by mean peak score (1000):
SRSF7, CDC25C, FAM53C, DNAJC25-GNG10, DNAJC25, MYLIP, SPTAN1, CSRNP2, GADD45B, VASN, SLC7A5, TFRC, TRIM25, BTG1, NXF1, VAMP1, FAM43A, ZBTB4, POLR2A, CALM1, PITRM1, POLR3D, UBE2S, CEBPA, PRDX1,
IER5, KDM4A, LSR, FSCN1, HSPA1B, PNP, DYNLL2, SOCS1, BAIAP2, TAF4, SRSF6, CYCS, H4C3, PABPC1, POR, SLC1A5, JPT1, B2M, PTDSS1, MTERF3, ANO10, ABHD5, FUS, SDC4, BTG2,
CITED2, NFKBIZ, RNF19B, OAT, PLK2, IFRD1, GCH1, MKNK2, METRNL, FOS, RSRP1, HEATR5A, AMD1, DUSP1, LRPAP1, AFF1, H4C11, NABP1, TRA2B, DBR1, PARP2, PABPC4, GPHRB, USP42, HNRNPH1,
POLDIP3, TATDN1, NDUFB9, RELT, SNAI1, WSB1, CALM2, MTHFD2, INTS6, LFNG, C19orf48P, SRSF3, TERF1, H4C12, GTF2B, TTI2, EXT1, GRB2, RPS3, TOB1, HES6, UBE2D1, CTNNB1, GLUL, SKP1,
EIF4A3, OSR2, BTBD1, TUBA1C, RND3, ASH1L, H1-10, CALR, EIF4G2, DYNC1H1, DNAJB1, ARL6IP1, ATF3, ARL15, STK17A, RBMX, RPS20, GPHRA, TMBIM6, ZFAND5, YWHAG, ELF3, KIF5B, INTS5, GTF2A1,
DENND10, HNRNPA2B1, CBX3, APTX, SLC25A33, DNAJA1, SRSF5, INTS2, TGOLN2, SELENOW, ACSL3, TIMP2, TBC1D22A, NHERF1, RAB11FIP1, GLS, RIPK2, XKR9, LACTB2, KRT8, NCBP3, GOLGB1, RPS12, YLPM1, CCSER1,
POLG, TRA2A, PFKFB3, EFR3A, ZWILCH, RPL4, H2AX, KIAA1191, NPM1, MICALL2, BAMBI, P4HA1, FGFR1, PLAG1, CHCHD7, POLR2C, POLR2J3, MAT2A, RPL32, NASP, TPCN1, DRC10, NUFIP2, NCOA3, HAP1,
RINT1, WDR74, ARFGEF2, SESN2, H4C15, H4C14, TMX1, SLC3A2, EIF4A2, SLTM, HNRNPAB, RPL5, HSP90AB1, TAF8, DDX5, TENT5C, DDX3X, APPBP2, TMSB10, EEF2, NAGK, GOSR2, RBM25, SIRT4, CEBPB,
RHOB, TNFSF9, ARRDC3, DESI2, PPP1R15A, SPIDR, TUBD1, RPS6KB1, MCL1, THOC3, ZNG1E, OAZ1, DNAJB4, TNFRSF10D, STK38L, RPL6, SACK1D, RAB22A, ATP5F1B, MPHOSPH6, HBEGF, ING1, HNRNPC, UBAP2, BSG,
MTRFR, H3C1, CCNL1, CRLS1, PSMD8, SPTSSA, KNTC1, KANSL2, S100A13, DGAT1, TM2D1, NDUFAF6, SERPINB9, CRISPLD2, ALG6, S100A1, RPLP0, PMAIP1, H2AZ1, TUFT1, TTPAL, TBC1D31, NDRG1, H4C4, YWHAQ,
H4C1, HSP90AA1, EGLN3, GLG1, TUBB4B, ZBTB37, PRPSAP1, ABCD4, SLC25A3, TRIM28, SLC20A1, ZNF621, ZDHHC4, WDR47, PPP1R2, TAF15, FAM133B, GNAI3, FDXR, CKS2, PIEZO1, LRCH4, FBXO24, ZNF286A, ZNFX1,
PRRG2, NOSIP, NOL11, ADCK5, PRDM4, RNF135, TPST1, HAPSTR1, CCT7, TARS3, CNNM4, RMDN1, HIF1AN, RND1, RBBP6, MICU2, ID2, C8orf76, MAP3K3, ATP1B3, SOCS3, SRSF2, MFSD11, SCFD1, PRADC1,
ATP6V1B2, NOTCH2NLC, ARHGAP27, LRCH3, TSPAN10, NPLOC4, C2orf42, RPS27, SLC8B1, RETSAT, SPPL2A, RPS26, C5orf24, ARC, GNAS, H4C5, HERPUD1, KMT5B, ZNF248, C19orf12, STIP1, NOTCH2NLA, BFAR, RBM14-RBM4, RBM14,
CDR2L, SEPHS2, HLA-E, COTL1, ZNF326, HPS1, CSDE1, ZDHHC7, MAPK14, CDKN1A, PRR13, MYH9, VCL, TUBA1B, CPSF6, PKM, PSAP, IDH2, RNF34, TPI1, BUB3, AARS2, AGK, RPL38, SP6,
FLNB, ATP1B1, H1-2, WASHC4, RPL11, ZNF143, RPL24, DPY30, RPL26, TNRC6B, LMTK2, SIL1, TSPAN17, CDH1, SAR1A, PRMT9, NOP58, CBX4, DLL4, TNPO1, EIF5, RPL3, TUBB2A, EIF4A1, MTFMT,
NRBF2, TXNRD3, KLF10, KLF5, GADD45A, LRRC37A3, RPL13A, TUBGCP5, SDCBP, DMWD, SELENOT, ERN1, NUCLEOLIN, FBXW4, ADPRS, HIF1A, DSCC1, POLR1F, MAPK8, KHDRBS3, ATAD2, TNFRSF21, NR3C2, NFE2L1, WDR45B,
CCS, CCDC87, STRAP, TRAF4, FGFR3, SNRNP70, THUMPD2, RPL15, NKIRAS1, RPLP1, DKK1, PUS7, SKA3, MRPL57, SF3B4, CHRNA7, HSPA5, RAB6A, UBC, UMPS, RPL12, LRSAM1, SLIRP, ALKBH1, PYURF,
PIGY, HERC3, OPN3, CHML, TMEM71, PHF20L1, PLK3, SLC5A3, MRPS6, BLOC1S2, ORC5, PTPN1, F2RL1, MTMR2, WDR11, RPL41, ATP1A1, SNF8, CD81, ZBED8, HNRNPLL, MESD, FBXO21, BZW2, ANKMY2,
C9orf85, ABHD17B, EHD1, GAN, DNM1L, KPNA2, FBXO31, MARCHF6, FBXW2, GEM, TMOD3, AGL, GTF2H5, IRF1, SOD1, RPL37A, C12orf57, LSM14A, RNF10, NBPF1, ANGEL1, SRSF1, RRN3, XPO5, POLH,
TAF7, GNAI2, DHX9, USP10, STXBP4, COX11, NARF, NUDCD1, NCEH1, COX10, RPAP2, GLMN, PRDX2, CST3, SLC45A4, H3C13, MACROH2A1, ABTB1, SMIM12, EIF2AK1, NUDT4, LUC7L3, H3-3B, SIN3B, TMSB4X,
SENP5, MSX1, TAF2, UBE2Z, H2BC18, CFL1, THADA, CHURC1-FNTB, CHURC1, BRMS1L, TEX14, RAD51C, BCL2L11, MAP1LC3B, IKZF5, ACADSB, PTMS, KLHL8, ZNF124, SMOX, BORCS5, RIDA, POP1, USP47, ACTR3B,
PSMD12, SAP18, PTPRA, LZTR1, ATXN7L2, NOL10, AKIRIN1, SGF29, TTC8, ALAS1, ZNG1C, TUBB3, JAG1, LYPLAL1, ABLIM1, ACAP2, MSANTD2, SDHAF3, PHLDA2, NDEL1, CYB5R4, MTCH2, RPL35A, DRC9, KCNG1,
USP48, PPIF, SFPQ, EEF1AKMT1, CFAP20DC, TECR, ZNF627, TFAM, PDIA3, HSF1, BOP1, TJP1, MSRB2, COXFA4, C1orf74, RPS10-NUDT3, RPS10, RPS8, RPL7, RDH10, H2BC11, H2AC11, METTL2A, UGP2, SIKE1,
FABP5, SDCBP2, RPS3A, WIPI2, TOR1AIP2, ELAC1, RPS6, LDHA, KLF6, ESPN, ARL4D, FER, NFKBIA, SLC38A2, DDIT4, FKBP5, ACER3, CREM, TOB2, FYRD1, AMOTL2, ETFA, APLP2, AGO1, AHR,
EEF1AKMT2, PDXDC1, AKIRIN2, SMURF2, SQSTM1, TMEM260, UPF1, RNF114, TMED9, NAE1, RPL22L1, IMPDH2, PRMT2IP, TSPYL2, RPS24, RAB3GAP1, IER5L, LOC389831, CHD4, TEX30, SHB, TMEM182, SLC67A2, TPM3, ABCA5,
PTPN2, ASNSD1, ASDURF, IDS, EFNB2, C1QTNF6, ZNF721, PIGG, ARGLU1, NRARP, NBN, ZC3H12A, SMN2, SMN1, PSMD5, SPRING1, RNFT2, EML4, TMEM138, CYB561A3, TMEM183A, UGCG, ADAM22, RGS10, SP2,
MRPL10, LRRC46, ZFAND1, PARK7, IGF2R, ALG1, ZNF546, PPRC1, NUP133, RPL37, SRSF10, RPL28, PLEKHA1, TMEM18, AKAP1, ZNG1F, TSC22D1, POMZP3, MKRN2, GPAM, ICE2, USP45, PTPN11, VMA12, POLDIP2,
EIF2D, TM7SF2, ENTPD5, BBOF1, KATNBL1, GSTK1, SPG11, TOMM5, INTS10, EXOC7, ETNK1, FAM227B, DTWD1, SLC16A1, RPS7, TRAF6, RAG1, ATP6V0C, RC3H2, FAM117A, NPTXR, CYRIB, JUN, CTSB, YAE1,
KAT7, ADPGK, MTF2, TMEM170A, SLC30A5, RARS1, ZCWPW1, MEPCE, RPL31, USP28, LGMN, CMTR2, NOB1, INTS13, FGFR1OP2, SMG5, COPG1, PRPF39, PRPF4, CDC26, RHBDD2, H2BC12, H2AC12, STX6, DENR,
PRAG1, DDIT3, RANBP2, HS6ST1, PTBP1, RPS14, BLTP3B, PACSIN2, CSNK1G3, PLEKHB2, PDHX, APIP, GARIN5A, EMC10, ZCCHC24, BPGM, ATP5MC3, ZNF23, HSD17B12, ZNF706, OSGIN1, BRD2, STAT1, SLC15A4, FOCAD,
RPSA, RSL1D1, LIN7C, ISCU, USP40, STMN1, BCAS2, CREBZF, PDZD8, IMPA1, CCN1, BRK1, ZNF18, KLHL27, ZNF148, EFHC1, CLTC, PPM1D, UBA2, COMMD1, RAB2A, ARF4, NUP188, DOLK, HACL1,
BTD, ALDH7A1, DYNLL1, VPS52, RPS18, MANBAL, GLCE, KLHL12, NOCT, YWHAH, ARIH1, CACNA2D2, ZPR1, SLC12A7, SPINDOC, ERV3-1-ZNF117, ERV3-1, STK11IP, RBM12, CPNE1, SINHCAF, TOP3B, CEP120, EPHX1, PPP1R8,
ATP13A3, SEMA3G, MCRIP1, DDX19B, AARS1, USP53, POMP, RBBP5, ACYP2, MED11, TRMO, NEK4, MARCHF7, PPP1R12A, USP1, BPTF, RBMXL1, KYAT3, SNRPB, RPL10A, VDAC3, OGA, ATG4D, SPICE1, EPHX2,
LOC100287896, LIPT2, XRN2, AREG, RTN3, RPL36A-HNRNPH2, RPL36A, BTK, FAM91A1, IBA57, IMMP2L, TP53RK, STN1, UBE2V2, VPS37B, SPTLC1, CSKMT, C11orf98, TAF1D, BKGD, H4C2, SPECC1L, TTC1, SLC24A1, PDLIM7,
INTS14, COPS8, NT5C2, GLO1, MRPS21, APMAP, ZNF425, ZNF398, RAB7A, MGRN1, BAIAP3, RIPK4, GORASP2, RUNX1, TXN, RAB11A, URGCP, UBE2D4, SLC39A10, TK1, ZFP41, MTBP, MRPL13, PCTP, DUSP2,
AHCTF1, MKLN1, IVNS1ABP, SNX18, PNRC1, C21orf91, UBL7, FANCA, HPS5, GTF2H1, GSTP1, GRPEL1, EXOSC9, SIRT1, CHUK, ZMAT3, MAP1S, NGRN, ODC1, LEMD3, CEP78, DCPS, TAF12, LRRC58, HMGCL,
DNTTIP2, ETHE1, EIF3A, STARD7, TBL2, STK38, TDP1, RASA1, RNF103-CHMP3, RMND5A, STXBP3, ZKSCAN1, VHL, WRAP53, TP53, CHIC2, MAGEF1, RPS5, UBB, SARAF, ATP5MF-PTCD1, ATP5MF, UBE2O, EPHA2, AANAT,
BAG3, UBXN2B, KRABD5, RPAP3, MED13, CLDN7, SERTAD1, ATG7, ZFYVE16, NCOA5, MPI, NDUFC2-KCTD14, NDUFC2, CCZ1B, VEGFA, DYRK2, NDUFA12, VASP, RPL7A, MED22, KLHDC4, C16orf95, DRG1, RPL34, TRMT10C,
NQO2, MATR3, ZNF468, SLC25A4, LRIG2, ZSWIM6, PSME3, TTC17, PLXNA3, VPS25, RPS4X, SRA1, C1orf198, PGAP2, PIGF, CRIPT, LRRC59, ZNF770, YBX3, BMPR2, MAPK1IP1L, TRAPPC9, H3C2, MAPKAP1, PRKCA,
SDHAF4, UTP4, DERPC, CHTF8, NCAPG, PPP1CC, TRNT1, SLC4A7, JAK1, THAP5, DNAJB9, DCAF8, HMGB1, TBC1D7-LOC100130357, TBC1D7, CLDN4, POLR2D, ZNF622, MTMR10, NGLY1, TIMCC, CLTA, SLC44A2, ATP23, NANP
